primary ciliary dyskinesia 18
Drosophila melanogaster, Alliance of Genome Resources disease annotations

A primary ciliary dyskinesia that is characterized by autosomal recessive inheritance with outer and inner dynein arm defect, early infantile onset of recurrent sinopulmonary infections, male infertility, and variable occurence of situs inversus and has material basis in homozygous mutation in the HEATR2 gene on chromosome 7p22.

Identifier: DOID:0110604
Synonyms: CILD18; DNAAF5-RELATED CONDITION; primary ciliary dyskinesia 18 with or without situs inversus
Parent terms: is a primary ciliary dyskinesia
Evidence codes: IEA electronic annotation

Associated genes (1):
- Dnaaf5 (Dynein axonemal assembly factor 5): implicated, CEA (P{KK102625}unspecified) PMID:30774648 | implicated via orthology, IEA based on DNAAF5 (Hsa), Dnaaf5 (Mmu)
